error-prone translesion synthesis
Saccharomyces cerevisiae S288C, Gene Ontology annotations

The conversion of DNA-damage induced single-stranded gaps into large molecular weight DNA after replication by using a specialized DNA polymerase or replication complex to insert a defined nucleotide across the lesion. This process does not remove the replication-blocking lesions and causes an increase in the endogenous mutation level. For example, in E. coli, a low fidelity DNA polymerase, pol V, copies lesions that block replication fork progress. This produces mutations specifically targeted to DNA template damage sites, but it can also produce mutations at undamaged sites.

Identifier: GO:0042276
Synonyms: mutagenic PRR
Parent terms: is a translesion synthesis
Aspect: biological process
Evidence codes: IBA biological aspect of ancestor; IDA direct assay; IEA electronic annotation; IGI genetic interaction; IMP mutant phenotype

Genes annotated directly (14):
- POL2 (DNA polymerase epsilon catalytic subunit): involved in, IDA PMID:19776424
- POL32 (DNA polymerase delta subunit POL32): involved in, IMP PMID:17681555; IDA PMID:19487673
- DPB2 (DNA polymerase epsilon noncatalytic subunit): involved in, IDA PMID:19776424; IMP PMID:19776424; IBA
- REV3 (DNA-directed DNA polymerase): involved in, IDA PMID:11313481; IDA PMID:17248528; IDA PMID:19487673; IGI with APN2 PMID:9765213; 3 more
- RAD6 (E2 ubiquitin-conjugating protein RAD6): involved in, IGI with REV3 PMID:770231
- REV7 (Rev7p): involved in, IDA PMID:11313481; IDA PMID:19487673; IMP PMID:3897795; IGI with APN2 PMID:9765213; 1 more
- RAD30 (DNA-directed DNA polymerase eta): involved in, IDA PMID:10713149; IMP PMID:12110599; IMP PMID:16387871; IBA; 1 more
- REV1 (deoxycytidyl transferase): involved in, IMP PMID:17248528; IDA PMID:8751446; IGI with APN2 PMID:9765213; IGI with APN1 PMID:9765213; 2 more
- DPB4 (DNA polymerase epsilon noncatalytic subunit): involved in, IDA PMID:19776424
- DPB3 (DNA polymerase epsilon noncatalytic subunit): involved in, IDA PMID:19776424
- POL1 (DNA-directed DNA polymerase alpha catalytic subunit POL1): involved in, IDA PMID:40928879
- POL31 (DNA-directed DNA polymerase delta subunit POL31): involved in, IDA PMID:19487673
- RAD5 (DNA helicase RAD5): involved in, IDA PMID:18757916; IMP PMID:18757916; IMP PMID:23142547
- RAD18 (E3 ubiquitin-protein ligase RAD18): involved in, IGI with REV3 PMID:11973297; IGI with RAD1 PMID:15687278; IGI with REV3 PMID:15687278

Complexes and other annotated entities (1):
- DNA polymerase zeta complex: involved in, IDA PMID:19487673
